GO term: positive regulation of cAMP/PKA signal transduction
Species: Rattus norvegicus
Database: Gene Ontology annotations
Description: Any process that activates or increases the frequency, rate or extent of cAMP/PKA signal transduction.
Identifier: GO:0141163
Synonyms: positive regulation of cAMP/PKA signaling
Parent terms: is a regulation of cAMP/PKA signal transduction; is a positive regulation of intracellular signal transduction
Regulates: positively regulates cAMP/PKA signal transduction
Aspect: biological process
Evidence codes: IBA biological aspect of ancestor; IDA direct assay; IEA electronic annotation; IMP mutant phenotype; ISO sequence orthology; ISS sequence or structural similarity

Genes annotated directly (25):
- Adcyap1 (adenylate cyclase activating polypeptide 1): involved in, IBA
- Adgrv1 (adhesion G protein-coupled receptor V1): acts upstream of or within, ISO
- Adora2b (adenosine A2B receptor): involved in, IMP PMID:11882603; IMP PMID:8012696
- Chga (chromogranin A): involved in, IDA PMID:22459152
- Crh (corticotropin releasing hormone): involved in, IDA PMID:7477349
- Crhr1 (corticotropin releasing hormone receptor 1): involved in, IMP PMID:20682782; IEA
- Crhr2 (corticotropin releasing hormone receptor 2): involved in, IMP PMID:16005543; IDA PMID:20682782; IDA PMID:21277852; IEA
- Ece1 (endothelin converting enzyme 1): involved in, IMP PMID:22881710
- Ghrh (growth hormone releasing hormone): involved in, IDA PMID:10579333; IBA
- Gip (gastric inhibitory polypeptide): involved in, IMP PMID:8958204
- Gpr3 (G protein-coupled receptor 3): involved in, IDA PMID:12220620
- Iapp (islet amyloid polypeptide): involved in, IEA; ISO
- Insl3 (insulin-like 3): involved in, IDA PMID:12114498
- Mc1r (melanocortin 1 receptor): involved in, IBA; IEA; ISO
- Myom1 (myomesin 1): involved in, IEA; ISO
- Nps (neuropeptide S): involved in, ISS; IEA; ISO
- Npsr1 (neuropeptide S receptor 1): involved in, ISS; IEA; ISO
- Pebp1 (phosphatidylethanolamine binding protein 1): involved in, IMP PMID:14654844
- Pja1 (praja ring finger ubiquitin ligase 1): involved in, IBA
- Pja2 (praja ring finger ubiquitin ligase 2): involved in, IMP PMID:21423175; IBA; IEA; ISO
- Sct (secretin): involved in, IDA PMID:12403838
- Spatc1l (spermatogenesis and centriole associated 1-like): acts upstream of or within, ISO
- Taar1 (trace-amine-associated receptor 1): involved in, IDA PMID:26372541
- Ucn (urocortin): involved in, IDA PMID:7477349
- Vip (vasoactive intestinal peptide): involved in, IBA

Genes annotated directly: involved in, ISO (7):
Adipoq App Calcr Mif Nrxn1 Ramp3 Ttn
